Organism: Homo sapiens
Source: miEAA, miRBase Pubmed precursor

microRNAs (103):
hsa-mir-548i-2, hsa-mir-548f-4, hsa-mir-1287, hsa-mir-1244-4, hsa-mir-1302-2, hsa-mir-1302-11, hsa-mir-548f-2, hsa-mir-548f-1, hsa-mir-1294, hsa-mir-1282, hsa-mir-1302-4, hsa-mir-548h-3, hsa-mir-1264, hsa-mir-1266, hsa-mir-1301, hsa-mir-1279, hsa-mir-1283-2, hsa-mir-1302-3, hsa-mir-1284, hsa-mir-1285-1, hsa-mir-1286, hsa-mir-1302-8, hsa-mir-1248, hsa-mir-1267, hsa-mir-548k,
hsa-mir-1243, hsa-mir-1290, hsa-mir-548n, hsa-mir-1291, hsa-mir-1283-1, hsa-mir-1255a, hsa-mir-1307, hsa-mir-1250, hsa-mir-1270, hsa-mir-1295a, hsa-mir-1276, hsa-mir-1293, hsa-mir-548o, hsa-mir-1296, hsa-mir-548g, hsa-mir-1252, hsa-mir-302f, hsa-mir-1302-7, hsa-mir-1263, hsa-mir-1247, hsa-mir-1285-2, hsa-mir-1278, hsa-mir-1272, hsa-mir-1271, hsa-mir-548p,
hsa-mir-1245a, hsa-mir-1251, hsa-mir-548i-3, hsa-mir-1297, hsa-mir-1246, hsa-mir-548i-4, hsa-mir-1304, hsa-mir-1302-5, hsa-mir-1256, hsa-mir-548e, hsa-mir-548h-1, hsa-mir-1269a, hsa-mir-1253, hsa-mir-1258, hsa-mir-548h-4, hsa-mir-548f-5, hsa-mir-664a, hsa-mir-1302-10, hsa-mir-1306, hsa-mir-1281, hsa-mir-320b-2, hsa-mir-1257, hsa-mir-1302-9, hsa-mir-1244-2, hsa-mir-548j,
hsa-mir-1244-1, hsa-mir-302e, hsa-mir-548i-1, hsa-mir-1298, hsa-mir-1299, hsa-mir-1268a, hsa-mir-1303, hsa-mir-548h-2, hsa-mir-1261, hsa-mir-1305, hsa-mir-1244-3, hsa-mir-1255b-1, hsa-mir-548l, hsa-mir-1292, hsa-mir-1249, hsa-mir-1289-1, hsa-mir-1277, hsa-mir-1265, hsa-mir-1302-6, hsa-mir-1262, hsa-mir-1260a, hsa-mir-1255b-2, hsa-mir-548m, hsa-mir-1302-1, hsa-mir-1288,
hsa-mir-1289-2, hsa-mir-1275, hsa-mir-548f-3

microRNA set: 18285502
